Transcription factor: Six4 (sine oculis-related homeobox 4) (part 2 of 3)
Species: Mus musculus
Database: TFLink, small- and large-scale evidence

Targets, continued:
Gm20390, Gm20422, Gm20449, Gm20458, Gm20517, Gm20537, Gm20662, Gm20695, Gm20696, Gm20715, Gm21798, Gm21958, Gm21961, Gm21976, Gm21985, Gm21992, Gm2237, Gm2381, Gm26897, Gm26920, Gm26938, Gm26965, Gm27021, Gm27029, Gm28036,
Gm28042, Gm28043, Gm28305, Gm28308, Gm2897, Gm29427, Gm29609, Gm2a, Gm3336, Gm3625, Gm37388, Gm42421, Gm42669, Gm42674, Gm42878, Gm42906, Gm42957, Gm43552, Gm43738, Gm44503, Gm4707, Gm4861, Gm49486, Gm5113, Gm527,
Gm5444, Gm5447, Gm5617, Gm5901, Gm6133, Gm6658, Gm6899, Gm7008, Gm8108, Gm8113, Gm8281, Gm9, Gm973, Gm9776, Gm9821, Gm9837, Gm9903, Gm9936, Gm9945, Gm9949, Gm9955, Gm9958, Gm9996, Gmcl1, Gmds,
Gmeb1, Gmeb2, Gmfb, Gml, Gml2, Gmnn, Gmppa, Gmpr2, Gna11, Gnai1, Gnai2, Gnai3, Gnao1, Gnaq, Gnas, Gnat2, Gnb1, Gnb1l, Gnb2, Gne, Gng10, Gng12, Gng2, Gng5, Gnl2,
Gnl3, Gnl3l, Gnmt, Gnpat, Gnpda1, Gnpnat1, Gnptab, Gnptg, Golga1, Golga2, Golga3, Golga4, Golga5, Golga7, Golgb1, Golim4, Golm1, Golm2, Golph3, Golph3l, Golt1b, Gon4l, Gopc, Gorab, Gorasp1,
Gorasp2, Gosr1, Gosr2, Got1l1, Got2, Gpalpp1, Gpam, Gpank1, Gpat2, Gpatch1, Gpatch2, Gpatch2l, Gpatch3, Gpatch4, Gpatch8, Gpbar1, Gpbp1, Gpbp1l1, Gpcpd1, Gpd1l, Gpd2, Gper1, Gpi1, Gpkow, Gpm6b,
Gpn1, Gpn2, Gpn3, Gpr107, Gpr137b, Gpr141, Gpr158, Gpr160, Gpr162, Gpr165, Gpr183, Gpr21, Gpr3, Gpr35, Gpr4, Gpr6, Gpr75, Gpr85, Gpr88, Gprasp1, Gprasp3, Gprc5b, Gprc5d, Gprin1, Gpsm1,
Gpt2, Gpx1, Gpx8, Gramd1a, Gramd1b, Gramd1c, Gramd2a, Gramd2b, Grap2, Grb10, Grb14, Grb2, Grcc10, Greb1, Greb1l, Grem2, Grep1, Grhl1, Grhl2, Grhl3, Grhpr, Gria2, Gria3, Grid2ip, Grik2,
Grik4, Grin1, Grin2a, Grin2c, Grin2d, Grin3b, Grip1, Gripap1, Grk2, Grk4, Grk5, Grk6, Grm2, Grsf1, Grtp1, Grwd1, Gsc, Gscdt, Gsdmc4, Gsdme, Gse1, Gsg1l2, Gsk3b, Gskip, Gspt1,
Gspt2, Gss, Gstcd, Gstk1, Gstm1, Gstm4, Gstm5, Gstm7, Gsto1, Gsto2, Gstp1, Gstt1, Gstz1, Gtf2a1, Gtf2a2, Gtf2b, Gtf2e1, Gtf2f1, Gtf2f2, Gtf2h1, Gtf2h2, Gtf2h3, Gtf2h4, Gtf2h5, Gtf2i,
Gtf2ird1, Gtf2ird2, Gtf3a, Gtf3c2, Gtf3c3, Gtf3c4, Gtf3c5, Gtf3c6, Gtpbp1, Gtpbp10, Gtpbp2, Gtpbp3, Gtpbp4, Gtpbp6, Gtse1, Gtsf1, Guca2a, Gucd1, Gucy1a2, Gucy1b2, Gucy2f, Guf1, Guk1, Gulp1, Gxylt1,
Gxylt2, Gykl1, Gypa, Gys1, H13, H1f1, H1f2, H1f4, H2-Eb2, H2-K1, H2-M10.1, H2-T10, H2-T24, H2ab2, H2ac11, H2ac13, H2ac18, H2ac22, H2ac23, H2ac4, H2ac6, H2ac7, H2ac8, H2aj, H2az1,
H2az2, H2bc3, H2bc7, H3-3a, H3c1, H3c2, H4c1, H60b, Habp2, Hacd1, Hacd2, Hacd4, Hace1, Hacl1, Hadh, Hadha, Hadhb, Hagh, Haghl, Hand1, Hap1, Hapln1, Hars1, Hars2, Has1,
Has2, Haspin, Haus1, Haus2, Haus3, Haus4, Haus5, Haus6, Haus8, Hax1, Hbp1, Hbq1b, Hccs, Hcfc1, Hcfc1r1, Hcls1, Hcn3, Hcrtr1, Hcrtr2, Hdac1, Hdac10, Hdac11, Hdac4, Hdac5, Hdac7,
Hdac8, Hdc, Hddc2, Hdgf, Hdhd2, Hdhd3, Hdhd5, Hdlbp, Heatr1, Heatr3, Heatr4, Heatr5a, Heatr6, Hebp1, Heca, Hectd1, Hectd2, Hectd3, Hectd4, Hecw2, Heg1, Helb, Hells, Helq, Helz,
Helz2, Hemk1, Hemk2, Henmt1, Hepacam2, Herc1, Herc2, Herc3, Herpud1, Herpud2, Hes1, Hes5, Hes6, Hes7, Hexa, Hexb, Hexd, Hexim1, Hexim2, Heyl, Hfm1, Hgf, Hgsnat, Hhat, Hhex,
Hhip, Hibadh, Hibch, Hic1, Hic2, Hif1a, Hif1an, Hif3a, Hikeshi, Hilpda, Hinfp, Hint1, Hint2, Hint3, Hip1, Hipk1, Hipk2, Hipk3, Hipk4, Hira, Hist1h2ap, Hivep1, Hivep2, Hivep3, Hjurp,
Hk1, Hk2, Hkdc1, Hlcs, Hlf, Hltf, Hlx, Hmbs, Hmcn1, Hmcn2, Hmg20a, Hmg20b, Hmga1, Hmga2, Hmgb1, Hmgb2, Hmgb3, Hmgcll1, Hmgcr, Hmgcs1, Hmgn1, Hmgn5, Hmox1, Hmox2, Hnf4a,
Hnrnpa0, Hnrnpa1, Hnrnpa2b1, Hnrnpa3, Hnrnpc, Hnrnpd, Hnrnpdl, Hnrnph1, Hnrnph2, Hnrnph3, Hnrnpk, Hnrnpl, Hnrnpll, Hnrnpm, Hnrnpr, Hnrnpu, Hnrnpul1, Hoatz, Homer1, Homer3, Homez, Hook1, Hook2, Hook3, Hoxa1,
Hoxa10, Hoxa11, Hoxa3, Hoxa7, Hoxa9, Hoxb2, Hoxb3, Hoxb6, Hoxc10, Hoxc11, Hoxc13, Hoxc5, Hoxc6, Hoxc8, Hoxc9, Hoxd13, Hoxd3, Hoxd4, Hp1bp3, Hpca, Hpd, Hpf1, Hps1, Hps3, Hps4,
Hpse2, Hpx, Hras, Hrc, Hrh1, Hrh3, Hrh4, Hrob, Hs1bp3, Hs2st1, Hs3st3a1, Hs3st3b1, Hs6st1, Hs6st2, Hsbp1, Hsd11b1, Hsd11b2, Hsd17b11, Hsd17b12, Hsd17b3, Hsd17b4, Hsd17b7, Hsd17b8, Hsd3b6, Hsd3b7,
Hsf5, Hsp90aa1, Hsp90ab1, Hsp90b1, Hspa13, Hspa14, Hspa1b, Hspa4, Hspa5, Hspa9, Hspb2, Hspb8, Hspd1, Hspe1, Hspg2, Hsph1, Htatsf1, Htr1b, Htr2b, Htr2c, Htr3a, Htra2, Htra3, Hus1, Hus1b,
Huwe1, Hyal1, Hycc1, Hycc2, Hyi, Hyls1, Hyou1, Hypk, Iah1, Iars1, Iars2, Iba57, Ibtk, Ica1, Ice1, Ice2, Icmt, Id1, Id2, Id3, Ide, Idh1, Idh2, Idh3a, Idh3g,
Idi1, Idnk, Ido1, Ido2, Ids, Idua, Ier3, Ier3ip1, Iffo1, Ifi204, Ifi27, Ifi30, Ifi44, Ifitm10, Ifitm2, Ifitm3, Ifitm6, Ifna1, Ifna4, Ifnar1, Ifnar2, Ifngr1, Ifnlr1, Ifnz, Ifrd1,
Ifrd2, Ift122, Ift140, Ift172, Ift20, Ift22, Ift38, Ift43, Ift46, Ift52, Ift54, Ift56, Ift57, Ift74, Ift80, Ift81, Ift88, Iftap, Igf1, Igf2, Igf2bp2, Igf2bp3, Igf2r, Igfbp4, Igfbp5,
Igfbp6, Igfbp7, Igflr1, Ighmbp2, Ighv1-47, Ighv3-8, Igkv6-14, Igsf11, Igsf6, Igsf8, Igsf9, Ik, Ikbip, Ikbkb, Ikbke, Ikbkg, Ikzf2, Ikzf3, Ikzf5, Il10rb, Il12a, Il12b, Il12rb1, Il12rb2, Il13ra1,
Il17d, Il1r1, Il1r2, Il1rap, Il1rl1, Il1rn, Il20ra, Il20rb, Il21r, Il22ra1, Il23a, Il27ra, Il2ra, Il2rb, Il3ra, Il4, Il4i1, Il6, Il6ra, Il6st, Il7, Ildr2, Ilf2, Ilf3, Ilk,
Ilrun, Immp2l, Immt, Imp3, Impa1, Impact, Impdh1, Impdh2, Inafm2, Inava, Inca1, Inf2, Ing1, Ing2, Ing3, Ing4, Ing5, Inhca, Inka1, Inka2, Ino80, Ino80b, Ino80c, Ino80d, Inpp1,
Inpp4a, Inpp5b, Inpp5d, Inpp5e, Inpp5f, Inpp5k, Insc, Insig1, Insig2, Insl6, Insr, Insyn1, Ints1, Ints10, Ints12, Ints13, Ints14, Ints2, Ints3, Ints4, Ints5, Ints6, Ints7, Intu, Invs,
Ip6k1, Ip6k2, Ipmk, Ipo11, Ipo13, Ipo4, Ipo5, Ipo8, Ipo9, Ipp, Iqank1, Iqcb1, Iqcc, Iqce, Iqcg, Iqch, Iqck, Iqcm, Iqgap2, Iqgap3, Iqsec1, Iqsec2, Iqub, Irag1, Irak1,
Irak2, Irak3, Ireb2, Irf1, Irf2, Irf2bp2, Irf5, Irf6, Irf7, Irgm1, Irgm2, Irgq, Irs1, Irx2, Irx3, Irx5, Isca1, Isca2, Iscu, Isg15, Isg20l2, Isl1, Isl2, Islr, Islr2,
Isoc2a, Isoc2b, Ist1, Isy1, Itch, Itfg1, Itfg2, Itga10, Itga11, Itga2b, Itga4, Itga5, Itga8, Itga9, Itgav, Itgb1, Itgb1bp1, Itgb1bp2, Itgb2, Itgb2l, Itgb3bp, Itgb4, Itgb6, Itgb7, Itgbl1,
Itih3, Itm2b, Itpk1, Itpkc, Itpr1, Itpr2, Itpr3, Itprid2, Itprip, Itpripl1, Itsn1, Ivd, Ivns1abp, Iws1, Izumo4, Jade1, Jade2, Jag1, Jak1, Jak2, Jakmip1, Jam2, Jarid2, Jazf1, Jdp2,
Jkampl, Jmjd1c, Jmjd6, Jmjd7, Josd1, Josd2, Jph1, Jph2, Jph3, Jpt1, Jrk, Jun, Junb, Jup, Kalrn, Kank1, Kank3, Kansl1, Kansl2, Kansl3, Kars1, Kat14, Kat6a, Kat6b, Kat7,
Kat8, Katna1, Katnal1, Katnal2, Katnbl1, Katnip, Kazald1, Kbtbd11, Kbtbd2, Kbtbd3, Kbtbd4, Kbtbd6, Kbtbd7, Kbtbd8, Kcna1, Kcna4, Kcna5, Kcna7, Kcnab2, Kcnb1, Kcnc2, Kcnc3, Kcnd3, Kcne2, Kcnh1,
Kcnh2, Kcnh4, Kcnh6, Kcnh8, Kcnip2, Kcnip3, Kcnip4, Kcnj10, Kcnj11, Kcnj12, Kcnj3, Kcnj4, Kcnj9, Kcnk10, Kcnk13, Kcnk2, Kcnk5, Kcnmb4, Kcnn1, Kcnn2, Kcnn4, Kcnq2, Kcnq3, Kcnt1, Kcnt2,
Kctd10, Kctd13, Kctd15, Kctd17, Kctd18, Kctd19, Kctd2, Kctd20, Kctd21, Kctd3, Kctd5, Kctd6, Kctd9, Kdelr1, Kdg4, Kdm1a, Kdm1b, Kdm2b, Kdm3a, Kdm3b, Kdm4a, Kdm4b, Kdm4d, Kdm5a, Kdm5b,
Kdm5c, Kdm6a, Kdm7a, Kdm8, Kdr, Kdsr, Keap1, Khdc4, Khdrbs1, Khdrbs2, Khdrbs3, Khk, Khnyn, Khsrp, Kiaa0100, Kiaa0895, Kiaa1522, Kidins220, Kif11, Kif13b, Kif14, Kif15, Kif16b, Kif18a, Kif1a,
Kif1b, Kif1c, Kif20a, Kif23, Kif24, Kif26b, Kif28, Kif2c, Kif3a, Kif3b, Kif5b, Kif5c, Kif6, Kif7, Kif9, Kifap3, Kifbp, Kifc1, Kifc2, Kifc3, Kifc5b, Kirrel3, Kit, Kiz, Kl,
Klc1, Klc2, Klf10, Klf11, Klf13, Klf14, Klf15, Klf16, Klf3, Klf5, Klf7, Klf8, Klf9, Klhdc1, Klhdc10, Klhdc2, Klhdc4, Klhdc8b, Klhdc9, Klhl10, Klhl11, Klhl12, Klhl13, Klhl15, Klhl18,
Klhl2, Klhl20, Klhl21, Klhl22, Klhl24, Klhl25, Klhl26, Klhl32, Klhl34, Klhl35, Klhl40, Klhl41, Klhl6, Klhl7, Klhl9, Klk12, Klre1, Kmt2a, Kmt2b, Kmt2d, Kmt2e, Kmt5a, Kmt5b, Kmt5c, Knop1,
Knstrn, Kntc1, Kpna1, Kpna2, Kpna3, Kpna4, Kpna6, Kpna7, Kpnb1, Krabd3, Kras, Krcc1, Kri1, Krit1, Krr1, Krt1, Krt14, Krt18, Krt222, Krt23, Krt26, Krt27, Krt28, Krt33a, Krt33b,
Krt79, Krt80, Krt81, Krt87, Krt9, Krtap10-29, Krtap10-4, Krtap12-22, Krtap16-3, Krtap19-4, Krtap31-1, Krtap4-16, Krtap5-1, Krtcap2, Krtcap3, Krtdap, Ksr1, Ktn1, Kxd1, Kyat1, Kyat3, L2hgdh, L3mbtl2, Lacc1, Lactb,
Lactb2, Lag3, Lage3, Lama1, Lama2, Lama3, Lama4, Lama5, Lamb1, Lamb2, Lamb3, Lamc1, Lamc2, Lamp1, Lamp2, Lamp5, Lamtor1, Lamtor2, Lamtor3, Lamtor4, Lamtor5, Lancl1, Lancl2, Lap3, Laptm5,
Large1, Large2, Larp1, Larp4, Larp4b, Larp7, Lars1, Lars2, Las1l, Lasp1, Lats1, Lats2, Lbh, Lbhd1, Lbp, Lbr, Lbx1, Lbx2, Lca5, Lca5l, Lce1e, Lce3f, Lck, Lclat1, Lcmt2,
Lcor, Lcorl, Lcp1, Ldah, Ldb1, Ldb3, Ldha, Ldlr, Ldlrad3, Ldlrap1, Lef1, Lefty2, Lekr1, Lemd2, Leng8, Leo1, Lep, Leprot, Letm1, Letmd1, Lgals2, Lgals3, Lgals7, Lgals8, Lgi1,
Lgmn, Lgr4, Lgr6, Lgsn, Lhcgr, Lhfpl2, Lhfpl5, Lhfpl6, Lhfpl7, Lhpp, Lhx1, Lhx4, Lhx6, Lhx9, Lias, Lif, Lifr, Lig1, Lig3, Lig4, Lima1, Limch1, Limd1, Limk1, Limk2,
Lims1, Lin28b, Lin52, Lin54, Lin7a, Lin7c, Lin9, Lingo1, Lins1, Lipa, Lipe, Liph, Lipi, Lipt1, Litaf, Llgl1, Llgl2, Llph, Lman1, Lman2, Lman2l, Lmbr1, Lmbr1l, Lmbrd1, Lmbrd2,
Lmf2, Lmln, Lmnb1, Lmnb2, Lmntd1, Lmo1, Lmo3, Lmo4, Lmo7, Lmod1, Lmod2, Lmod3, Lmtk2, Lmx1a, Lnpep, Lnx1, Lnx2, Lonp1, Lonrf2, Loxhd1, Loxl1, Loxl4, Lpar1, Lpar3, Lpar5,
Lpar6, Lpcat3, Lpgat1, Lpin1, Lpin2, Lpin3, Lpl, Lpp, Lrba, Lrch3, Lrch4, Lrcol1, Lrguk, Lrif1, Lrig1, Lrig2, Lrit3, Lrmda, Lrp1, Lrp11, Lrp12, Lrp1b, Lrp2bp, Lrp4, Lrp6,
Lrpap1, Lrpprc, Lrr1, Lrrc1, Lrrc14, Lrrc17, Lrrc2, Lrrc20, Lrrc24, Lrrc27, Lrrc28, Lrrc3, Lrrc30, Lrrc32, Lrrc36, Lrrc40, Lrrc41, Lrrc42, Lrrc46, Lrrc47, Lrrc49, Lrrc4c, Lrrc51, Lrrc56, Lrrc57,
Lrrc58, Lrrc59, Lrrc61, Lrrc63, Lrrc66, Lrrc7, Lrrc72, Lrrc73, Lrrc74b, Lrrc75a, Lrrc8a, Lrrc8b, Lrrc8c, Lrrc8d, Lrrc9, Lrrcc1, Lrrd1, Lrrfip1, Lrrfip2, Lrriq1, Lrriq3, Lrriq4, Lrrk1, Lrrk2, Lrrtm1,
Lrrtm2, Lrrtm3, Lrsam1, Lrwd1, Lsamp, Lsg1, Lsm1, Lsm10, Lsm11, Lsm12, Lsm14a, Lsm14b, Lsm2, Lsm3, Lsm5, Lsm6, Lsm8, Lsmem1, Lsp1, Lsr, Lss, Lta4h, Ltb, Ltbp1, Ltbp2,
Ltbp4, Ltf, Ltk, Ltv1, Luc7l, Luc7l2, Luc7l3, Lurap1, Luzp1, Luzp2, Lxn, Ly6e, Ly6g6d, Ly6h, Ly6l, Lyar, Lypd11, Lypd4, Lypd6b, Lypla1, Lypla2, Lyplal1, Lyrm1, Lyrm2, Lyrm4,
Lyrm7, Lyrm9, Lyset, Lysmd1, Lysmd3, Lyst, Lyzl6, Lzic, Lztr1, Lzts1, Lzts2, M6pr, Mab21l3, Macf1, Maco1, Macrod2, Macroh2a1, Mad1l1, Madcam1, Madd, Maea, Maf, Maf1, Mafa, Maff,
Mafk, Mag, Magee1, Magi3, Magoh, Magohb, Magt1, Maip1, Mak16, Mal, Mal2, Malsu1, Mamdc2, Mamdc4, Maml2, Maml3, Mamstr, Man1a, Man1a2, Man1b1, Man2a1, Man2a2, Man2b2, Man2c1, Manba,
Manbal, Manea, Manf, Maoa, Map1a, Map1lc3a, Map1lc3b, Map2, Map2k1, Map2k3, Map2k4, Map2k5, Map2k6, Map2k7, Map3k1, Map3k10, Map3k11, Map3k12, Map3k15, Map3k20, Map3k4, Map3k5, Map3k6, Map3k7, Map3k8,
Map3k9, Map4, Map4k1, Map4k2, Map4k3, Map4k4, Map4k5, Map7, Map7d1, Map7d2, Map9, Mapda, Mapk1, Mapk12, Mapk14, Mapk1ip1, Mapk1ip1l, Mapk3, Mapk6, Mapk8, Mapk8ip2, Mapk8ip3, Mapk9, Mapkap1, Mapkapk5,
Mapkbp1, Mapre1, Mapre2, Mapre3, Mapt, Marchf1, Marchf10, Marchf11, Marchf5, Marchf6, Marchf7, Marchf8, Marcks, Marf1, Mark1, Mark2, Mars1, Mars2, Marveld2, Mas1, Maskbp3, Masp1, Mast2, Mast4, Mastl,
Mat1a, Mat2b, Matk, Matn2, Matn3, Matr3, Mau2, Max, Mb21d2, Mbd2, Mbd4, Mbd5, Mbd6, Mbip, Mblac2, Mbnl1, Mbnl2, Mbnl3, Mboat1, Mboat7, Mbp, Mbtd1, Mbtps1, Mbtps2, Mc5r,
Mcat, Mcc, Mccc1, Mcee, Mcf2l, Mchr1, Mcm10, Mcm3ap, Mcm4, Mcm6, Mcm7, Mcm8, Mcmbp, Mcmdc2, Mcoln1, Mcoln2, Mcoln3, Mcph1, Mcrs1, Mcts1, Mcts2, Mcu, Mcur1, Mdc1, Mdfi,
Mdfic, Mdga1, Mdh1, Mdh1b, Mdh2, Mdm2, Mdm4, Mdn1, Mdp1, Me1, Me3, Meaf6, Meak7, Mecom, Mecr, Med1, Med11, Med12, Med13, Med13l, Med16, Med17, Med18, Med19, Med20,
Med21, Med22, Med25, Med26, Med27, Med28, Med30, Med4, Med6, Med7, Med8, Med9, Mef2a, Mef2b, Mef2c, Mef2d, Megf10, Megf11, Megf8, Megf9, Meig1, Meikin, Meiob, Meis1, Meis2,
Melk, Meltf, Memo1, Men1, Meox1, Mepce, Mertk, Mesd, Mest, Metap1, Metap1d, Metap2, Mettl1, Mettl13, Mettl14, Mettl15, Mettl16, Mettl17, Mettl18, Mettl2, Mettl21a, Mettl22, Mettl23, Mettl25, Mettl25b,
Mettl28, Mettl3, Mettl4, Mettl5, Mettl6, Mettl8, Mettl9, Mex3a, Mex3c, Mex3d, Mfap3, Mfap3l, Mfap4, Mfap5, Mff, Mfge8, Mfhas1, Mfn1, Mfn2, Mfsd1, Mfsd11, Mfsd2a, Mfsd2b, Mfsd6l, Mfsd8,
Mga, Mgarp, Mgat1, Mgat3, Mgat4b, Mgat4d, Mgat5, Mgat5b, Mgl2, Mgll, Mgme1, Mgp, Mgst1, Mgst2, Mgst3, Mia2, Mia3, Mical1, Mical2, Mical3, Micall1, Micall2, Micos10, Micos13, Micu1,
Micu2, Mid1, Mid1ip1, Mid2, Mideas, Midn, Mief1, Mief2, Mien1, Mier1, Mier2, Mif4gd, Miga2, Miip, Milr1, Mims1, Mindy1, Mindy4, Mink1, Mios, Miox, Mipep, Mipol1, Mis12, Mis18bp1,
Misp, Mitd1, Mitf, Mix23, Mkks, Mknk1, Mkrn1, Mkrn2, Mkrn3, Mks1, Mkx, Mlec, Mlf1, Mlh1, Mlh3, Mlkl, Mllt1, Mllt10, Mlst8, Mlx, Mlxip, Mmaa, Mmab, Mmachc, Mmadhc,
Mmd2, Mme, Mmgt2, Mmp10, Mmp11, Mmp14, Mmp16, Mmp24, Mmp28, Mmp7, Mmp9, Mms19, Mms22l, Mmut, Mnat1, Mnd1, Mns1, Mnt, Moap1, Mob1a, Mob1b, Mob3a, Mob3b, Mob3c, Mob4,
Mobp, Mocs1, Mocs2, Mog, Mogat1, Mon1a, Mon1b, Mon2, Morc1, Morc2a, Morc2b, Morc3, Morc4, Morf4l1, Morf4l2, Morn1, Morn2, Morn4, Morn5, Mosmo, Mospd2, Mospd3, Mov10, Mov10l1, Mpc2,
Mpdu1, Mpdz, Mpg, Mphosph10, Mphosph6, Mphosph8, Mphosph9, Mpl, Mplkip, Mpnd, Mpp1, Mpp2, Mpp3, Mprip, Mpst, Mpv17, Mpv17l, Mpz, Mpzl1, Mpzl3, Mras, Mre11a, Mreg, Mrfap1, Mrgbp,
Mrgpre, Mri1, Mrm1, Mrm2, Mrm3, Mrnip, Mro, Mroh1, Mroh3, Mroh7, Mrpl1, Mrpl10, Mrpl11, Mrpl12, Mrpl13, Mrpl14, Mrpl15, Mrpl16, Mrpl18, Mrpl19, Mrpl2, Mrpl20, Mrpl21, Mrpl23, Mrpl24,
Mrpl27, Mrpl28, Mrpl3, Mrpl30, Mrpl32, Mrpl33, Mrpl34, Mrpl35, Mrpl37, Mrpl38, Mrpl39, Mrpl40, Mrpl41, Mrpl42, Mrpl43, Mrpl44, Mrpl45, Mrpl46, Mrpl47, Mrpl48, Mrpl49, Mrpl51, Mrpl52, Mrpl53, Mrpl57,
Mrpl58, Mrpl9, Mrps10, Mrps11, Mrps12, Mrps14, Mrps15, Mrps16, Mrps17, Mrps18a, Mrps18b, Mrps18c, Mrps2, Mrps21, Mrps22, Mrps23, Mrps24, Mrps27, Mrps30, Mrps31, Mrps33, Mrps35, Mrps5, Mrps6, Mrps7,
Mrps9, Mrrf, Mrtfa, Mrtfb, Mrto4, Ms4a20, Msantd2, Msantd3, Msh2, Msh3, Msh4, Msh5, Msi1, Msi2, Msl1, Msl2, Msl3, Mslnl, Msmo1, Msn, Msrb2, Msrb3, Msto1, Msx1, Mt1,
Mt2, Mt4, Mta1, Mta3, Mtarc1, Mtarc2, Mtbp, Mtch1, Mtch2, Mtcl1, Mtcl3, Mtdh, Mterf1a, Mterf2, Mterf4, Mtf1, Mtf2, Mtfmt, Mtfr2, Mtg1, Mtg2, Mthfd1, Mthfd1l, Mthfd2l, Mthfsd,
Mtif2, Mtif3, Mtln, Mtmr1, Mtmr10, Mtmr11, Mtmr12, Mtmr14, Mtmr2, Mtmr3, Mtmr4, Mtmr6, Mtmr7, Mtmr9, Mtnr1a, Mtor, Mtpn, Mtr, Mtres1, Mtrf1, Mtrf1l, Mtrr, Mtss2, Mttp, Mturn,
Mtus1, Mtus2, Mtx1, Mtx2, Mtx3, Muc1, Muc17, Muc20, Muc4, Mucl3, Mul1, Mus81, Musk, Mvb12a, Mvb12b, Mvk, Mxd3, Mxd4, Mxi1, Mxra7, Mxra8, Myadm, Myadml2, Mybbp1a, Mybl2,
Mybpc1, Myc, Mycbp, Mycbp2, Mycbpap, Mycl, Mycn, Mydgf, Myef2, Myf5, Myg1, Myh1, Myh10, Myh7, Myh7b, Myh8, Myh9, Myl1, Myl12a, Myl12b, Myl4, Myl6b, Mylip, Mylk, Mylk3,
Mylk4, Mylpf, Mymk, Mynn, Myo10, Myo15a, Myo16, Myo18a, Myo18b, Myo19, Myo1b, Myo1c, Myo1d, Myo1h, Myo3a, Myo3b, Myo5a, Myo5b, Myo5c, Myo9b, Myocd, Myod1, Myof, Myog, Myom1,
Myom2, Myorg, Myoz1, Mypn, Mypop, Myrf, Myrip, Mysm1, Myzap, Mzf1, Mzt1, Mzt2, N4bp1, N4bp2, N4bp2l1, N4bp2l2, Naa11, Naa12, Naa15, Naa20, Naa25, Naa35, Naa38, Naa40, Naa50,
Naa60, Naaa, Naalad2, Nab1, Nab2, Nabp1, Nabp2, Nacc1, Nadk, Nadk2, Nadsyn1, Nae1, Naf1, Naga, Nagk, Nagpa, Naip1, Nampt, Nanog, Nap1l3, Nap1l4, Nap1l5, Napa, Napepld, Napg,
Narf, Nars1, Nars2, Nasp, Nat10, Nat8f1, Nat8f4, Nat9, Natd1, Nav1, Nav2, Nav3, Naxd, Naxe, Nbas, Nbdy, Nbea, Nbeal1, Nbeal2, Nbl1, Nbr1, Ncald, Ncam1, Ncapd2, Ncapg,
Ncapg2, Ncaph, Ncaph2, Ncbp1, Ncbp2, Ncbp2as2, Ncbp3, Ncdn, Nceh1, Ncf4, Nck2, Nckap1, Nckap1l, Nckap5, Nckipsd, Ncln, Ncmap, Ncoa1, Ncoa2, Ncoa4, Ncoa5, Ncoa6, Ncor2, Ncstn, Ndc1,
Ndc80, Nde1, Ndel1, Ndfip1, Ndfip2, Ndor1, Ndrg1, Ndrg3, Ndrg4, Ndst3, Ndst4, Ndufa1, Ndufa10, Ndufa11, Ndufa12, Ndufa2, Ndufa5, Ndufa7, Ndufa9, Ndufab1, Ndufaf1, Ndufaf3, Ndufaf4, Ndufaf5, Ndufaf7,
Ndufaf8, Ndufb10, Ndufb11, Ndufb2, Ndufb3, Ndufb4, Ndufb5, Ndufb6, Ndufb7, Ndufb9, Ndufc1, Ndufc2, Ndufs1, Ndufs2, Ndufs3, Ndufs4, Ndufs5, Ndufs6, Ndufs7, Ndufs8, Ndufv2, Ndufv3, Neb, Nebl, Necab3,
Necap1, Necap2, Nectin1, Nectin2, Nectin3, Nectin4, Nedd1, Nedd4, Nedd4l, Nedd8, Nedd9, Negr1, Neil1, Neil3, Nek11, Nek2, Nek3, Nek4, Nek6, Nek7, Nek9, Nelfa, Nelfb, Nelfe, Nemp1,
Nemp2, Net1, Neu2, Neu3, Neurl2, Neurl3, Neurl4, Neurod1, Neurod4, Neurog1, Nexn, Nf1, Nf2, Nfasc, Nfat5, Nfatc2, Nfatc2ip, Nfatc4, Nfe2l1, Nfe2l2, Nfe2l3, Nfia, Nfib, Nfil3, Nfix,
Nfkb1, Nfkb2, Nfkbia, Nfkbib, Nfkbid, Nfkbie, Nfkbil1, Nfkbiz, Nfrkb, Nfs1, Nfu1, Nfx1, Nfxl1, Nfya, Nfyb, Nfyc, Ngdn, Ngef, Ngf, Ngrn, Nhlrc2, Nhlrc3, Nhs, Nhsl1, Niban1,
Niban2, Niban3, Nicn1, Nid2, Nif3l1, Nifk, Nim1k, Ninl, Nip7, Nipa2, Nipal3, Nipbl, Nipsnap1, Nipsnap2, Nipsnap3a, Nipsnap3b, Nisch, Nit1, Nit2, Nkain1, Nkain2, Nkain4, Nkap, Nkapd1, Nkd2,
Nkiras1, Nkiras2, Nktr, Nkx1-2, Nkx2-4, Nle1, Nlgn1, Nlgn2, Nlgn3, Nlk, Nln, Nlrc3, Nlrc4, Nlrx1, Nmb, Nmbr, Nmd3, Nme1, Nme2, Nme4, Nme6, Nme7, Nme8, Nmi, Nmnat1,
Nmnat2, Nmral1, Nmt1, Nmu, Nnt, Noa1, Nob1, Nobox, Noc2l, Noc3l, Noc4l, Nod1, Nod2, Nol10, Nol11, Nol12, Nol3, Nol4, Nol7, Nol9, Nolc1, Nomo1, Nono, Nop10, Nop14,
Nop2, Nop53, Nop56, Nop58, Nop9, Nopchap1, Nos1ap, Nos2, Nosip, Nostrin, Notch1, Notch3, Notch4, Nox4, Noxa1, Npat, Npc1, Npc2, Npcd, Npdc1, Npepps, Npffr1, Npffr2, Nphp1, Nphp3,
Nphp4, Nphs2, Nploc4, Npm1, Npm3, Nppc, Npr1, Npr2, Nprl2, Nprl3, Npsr1, Nptn, Npy, Npy2r, Npy4r, Nqo2, Nr1d1, Nr1h3, Nr1h4, Nr1h5, Nr1i3, Nr2c1, Nr2c2ap, Nr2f2, Nr4a1,
Nr6a1, Nradd, Nrap, Nras, Nrbf2, Nrbp1, Nrdc, Nrde2, Nrep, Nrf1, Nrg1, Nrg4, Nrgn, Nrip3, Nrm, Nrp1, Nrp2, Nrsn1, Nrxn1, Nrxn2, Nrxn3, Nsa2, Nsd2, Nsd3, Nsf,
Nsfl1c, Nsg2, Nsl1, Nsmaf, Nsmce2, Nsmce3, Nsmce4a, Nsmf, Nsun2, Nsun3, Nsun4, Nsun5, Nsun6, Nsun7, Nt5c, Nt5c2, Nt5c3, Nt5c3b, Nt5dc1, Nt5e, Nt5m, Ntan1, Ntaq1, Ntf3, Ntf5,
Nthl1, Ntmt1, Ntn3, Ntpcr, Ntrk1, Ntrk3, Nuak1, Nuak2, Nub1, Nubp1, Nubp2, Nubpl, Nucks1, Nucleolin, Nudcd3, Nudt1, Nudt12, Nudt13, Nudt14, Nudt15, Nudt16, Nudt16l1, Nudt17, Nudt19, Nudt2,
Nudt21, Nudt5, Nudt6, Nudt7, Nudt8, Nudt9, Nuf2, Nufip2, Nuggc, Numa1, Numbl, Nup107, Nup133, Nup153, Nup155, Nup160, Nup188, Nup205, Nup210, Nup214, Nup35, Nup37, Nup42, Nup43, Nup54,
Nup58, Nup85, Nup88, Nup93, Nupr1, Nus1, Nusap1, Nvl, Nwd1, Nxf1, Nxpe3, Nxph2, Nxt1, Nxt2, Nyap1, Oas1c, Oas2, Oasl1, Oaz1, Oaz2, Obsl1, Oc90, Ocel1, Ociad1, Ociad2,
Ocrl, Odad1, Odad2, Odad3, Odad4, Odc1, Odf2, Odf2l, Odr4, Ofd1, Oga, Ogdh, Ogdhl, Ogfod1, Ogfod2, Ogfod3, Ogfrl1, Ogg1, Ogn, Ogt, Oip5, Oit3, Ola1, Olfm3, Olfml2a,
Olfml3, Oma1, Omg, Omt2a, Ooep, Opa1, Oplah, Opn1sw, Oprm1, Optn, Or13c7b, Or1ab2, Or2a5, Or2w3b, Or4b1b, Or4c127, Or52n4, Or56a4, Or6d12, Or9k2, Orai3, Orc1, Orc2, Orc3, Orc4,
Orc5, Orc6, Orm1, Orm2, Orm3, Ormdl2, Ormdl3, Osbp, Osbpl11, Osbpl1a, Osbpl5, Osbpl7, Osbpl8, Osbpl9, Oscp1, Oser1, Osgep, Osgepl1, Osgin2, Osmr, Osr1, Ost4, Ostc, Ostm1, Otop1,
Otop3, Otos, Otp, Otub1, Otub2, Otud1, Otud3, Otud4, Otud5, Otud6b, Otud7a, Otud7b, Otulin, Otx1, Ovca2, Oxa1l, Oxct1, Oxld1, Oxnad1, Oxr1, Oxsm, Oxsr1, P2rx2, P2rx3, P2rx4,
P2rx5, P2rx6, P2rx7, P2ry13, P2ry14, P3h1, P3h3, P3h4, P4ha2, P4ha3, P4htm, Pa2g4, Pabir1, Pabpc1, Pabpc1l, Pabpc4, Pabpc4l, Pabpc5, Pabpc6, Pabpn1, Pacrgl, Pacsin3, Padi2, Paf1, Pafah1b1,
Pafah1b2, Pafah2, Paics, Paip1, Paip2, Paip2b, Pak1, Pak1ip1, Pak2, Pak5, Pakap, Palb2, Palld, Palm, Palm3, Pals1, Pals2, Pam, Pam16, Pamr1, Pan2, Pan3, Pank1, Pank2, Pank3,
Panx1, Panx2, Panx3, Paox, Papola, Papolb, Papolg, Pappa2, Papss1, Paqr3, Paqr5, Paqr6, Paqr7, Pard3, Parg, Park7, Parl, Parn, Parp11, Parp14, Parp2, Parp3, Parp4, Parp6, Parp8,
Parpbp, Pars2, Parva, Parvb, Pask, Pate1, Pate2, Patj, Patl1, Patl2, Pax2, Pax4, Pax5, Pax6, Pax8, Pax9, Paxbp1, Paxip1, Pbdc1, Pbk, Pbld1, Pbld2, Pbp2, Pbrm1, Pbx1,
Pbx2, Pbx4, Pcbd1, Pcbp1, Pcbp2, Pcbp3, Pcbp4, Pcca, Pcdh1, Pcdh10, Pcdh15, Pcdh17, Pcdh18, Pcdh19, Pcdh7, Pcdh9, Pcdhb21, Pcdhga2, Pcdhga7, Pcdhgc3, Pced1a, Pcgf1, Pcgf2, Pcgf6, Pcid2,
Pcif1, Pcm1, Pcmt1, Pcmtd1, Pcmtd2, Pcna, Pcnp, Pcnt, Pcnx1, Pcnx2, Pcnx3, Pcnx4, Pcolce, Pcolce2, Pcsk1n, Pcsk6, Pcsk7, Pctp, Pcx, Pcyox1, Pcyox1l, Pcyt1a, Pcyt1b, Pcyt2, Pdap1,
Pdcd2, Pdcd5, Pdcd6ip, Pdcl, Pdcl2, Pdcl3, Pde10a, Pde12, Pde4a, Pde4b, Pde4d, Pde4dip, Pde6d, Pde7b, Pde8a, Pde9a, Pdf, Pdgfa, Pdgfc, Pdgfd, Pdgfra, Pdgfrb, Pdgfrl, Pdhb, Pdia2,
Pdia3, Pdia4, Pdia5, Pdia6, Pdk1, Pdk2, Pdk3, Pdk4, Pdlim1, Pdlim2, Pdlim3, Pdlim5, Pdlim7, Pdp1, Pdpk1, Pdpn, Pdrg1, Pds5a, Pds5b, Pdss1, Pdss2, Pdxdc1, Pdxk, Pdzd11, Pdzd2,
Pdzd7, Pdzd8, Pdzd9, Pdzk1, Pdzk1ip1, Pdzrn3, Pea15a, Peak1, Pear1, Pecam1, Pecr, Pef1, Peg10, Peli1, Peli2, Pemt, Pepd, Per2, Per3, Perp, Pes1, Pet100, Pet117, Pex1, Pex10,
Pex11b, Pex11g, Pex12, Pex13, Pex16, Pex19, Pex26, Pex3, Pex5, Pex5l, Pex7, Pf4, Pfas, Pfdn2, Pfdn4, Pfdn5, Pfdn6, Pfkfb2, Pfkfb3, Pfkp, Pfn1, Pfn2, Pfn4, Pgam5, Pgap1,
Pgap2, Pgap3, Pgbd1, Pgbd5, Pgd, Pgk1, Pglyrp1, Pglyrp2, Pgm2, Pgm2l1, Pgm3, Pgpep1, Pgr15l, Pgs1, Phactr1, Phactr2, Phactr4, Phb1, Phb2, Phc2, Phc3, Pheta1, Pheta2, Phex, Phf10,
Phf11, Phf12, Phf14, Phf19, Phf20, Phf20l1, Phf21a, Phf21b, Phf24, Phf3, Phf5a, Phf6, Phf7, Phf8, Phip, Phka2, Phkb, Phkg1, Phlda1, Phlda3, Phldb1, Phldb2, Phlpp1, Phospho1, Phospho2,
Phpt1, Phrf1, Phtf2, Phyhd1, Phyhipl, Phykpl, Pi16, Pi4k2b, Pi4ka, Pi4kb, Pianp, Pias4, Pibf1, Picalm, Pick1, Pid1, Pierce2, Piezo1, Piezo2, Piga, Pigc, Pigf, Pigg, Pigh, Pigl,
Pigm, Pign, Pigo, Pigp, Pigq, Pigt, Pigu, Pigv, Pigw, Pigx, Pigyl, Pih1d1, Pih1d2, Pik3ap1, Pik3c2a, Pik3c3, Pik3ca, Pik3cd, Pik3ip1, Pik3r1, Pik3r2, Pik3r3, Pik3r4, Pik3r5, Pik3r6,
Pikfyve, Pilrb2, Pimreg, Pin1, Pin4, Pinx1, Pip4k2a, Pip4k2b, Pip4k2c, Pip4p1, Pip4p2, Pip5k1c, Pip5kl1, Pipox, Pir, Pisd, Pitpna, Pitpnc1, Pitpnm2, Pitrm1, Pitx2, Pitx3, Piwil4, Pja1, Pja2,
Pjvk, Pkd1l1, Pkd1l2, Pkd2, Pkd2l2, Pkhd1l1, Pkia, Pkig, Pkm, Pkn1, Pkn2, Pkn3, Pknox1, Pknox2, Pkp2, Pkp4, Pla1a, Pla2g12a, Pla2g12b, Pla2g15, Pla2g2c, Pla2g4a, Pla2g4f, Pla2g6, Pla2r1,
Plaa, Plaat1, Plaat3, Plag1, Plagl1, Plagl2, Plat, Plau, Plcb3, Plcb4, Plcd3, Plcd4, Plcg1, Plch1, Plch2, Plcxd2, Pld1, Pld2, Pld3, Pld5, Plec, Plek2, Plekha1, Plekha2, Plekha4,
Plekha5, Plekha6, Plekha7, Plekha8, Plekhb1, Plekhb2, Plekhf1, Plekhg1, Plekhg2, Plekhg3, Plekhg4, Plekhg5, Plekhh3, Plekhj1, Plekhm1, Plekhm2, Plekhm3, Plekho1, Plekho2, Plgrkt, Plin2, Plin3, Plin5, Plk1, Plk2,
Plk3, Plk5, Pllp, Plod1, Plod2, Plod3, Plp2, Plpp1, Plpp3, Plpp5, Plrg1, Pls1, Plvap, Plxna1, Plxna3, Plxnb1, Plxnd1, Pm20d1, Pm20d2, Pmepa1, Pml, Pmm2, Pmp22, Pmpca, Pmpcb,
Pms1, Pmvk, Pnisr, Pnkd, Pnkp, Pnldc1, Pnliprp2, Pnma1, Pnma3, Pno1, Pnpla2, Pnpla3, Pnpla6, Pnpla7, Pnpla8, Pnpt1, Poc1a, Poc1b, Poc5, Podnl1, Podxl, Pof1b, Pofut1, Poglut1, Poglut3,
Pogz, Pola1, Pola2, Pold1, Pold2, Pold3, Pold4, Poldip2, Poldip3, Pole, Pole2, Pole3, Pole4, Polg, Polg2, Polh, Poli, Polk, Poll, Polm, Poln, Polq, Polr1a, Polr1b, Polr1c,
Polr1d, Polr1e, Polr1f, Polr1g, Polr1h, Polr1has, Polr2a, Polr2b, Polr2d, Polr2e, Polr2f, Polr2g, Polr2h, Polr2j, Polr2k, Polr2l, Polr2m, Polr3a, Polr3b, Polr3c, Polr3e, Polr3f, Polr3g, Polr3gl, Polr3h,
Polr3k, Polrmt, Pom121, Pom121l2, Pomgnt1, Pomk, Pomp, Pomt1, Pon2, Pop1, Pop4, Pop5, Pop7, Popdc1, Popdc2, Por, Porcn, Postn, Pot1a, Pot1b, Pou2af1, Pou2f1, Pou2f2, Pou3f3, Pou5f1,
Pou5f2, Pou6f2, Ppa1, Ppa2, Ppan, Ppard, Ppat, Ppcdc, Ppcs, Ppdpf, Ppef2, Ppfia1, Ppfia2, Ppfia3, Ppfia4, Ppfibp1, Pphln1, Ppic, Ppid, Ppie, Ppif, Ppig, Ppih, Ppil1, Ppil3,
Ppil4, Ppil6, Ppip5k1, Ppip5k2, Ppm1a, Ppm1b, Ppm1g, Ppm1h, Ppm1k, Ppm1l, Ppm1m, Ppme1, Ppox, Ppp1ca, Ppp1cb, Ppp1cc, Ppp1r10, Ppp1r11, Ppp1r12a, Ppp1r12b, Ppp1r13b, Ppp1r13l, Ppp1r14b, Ppp1r14bl, Ppp1r15a,
Ppp1r15b, Ppp1r18, Ppp1r2, Ppp1r21, Ppp1r37, Ppp1r3c, Ppp1r42, Ppp1r7, Ppp1r8, Ppp1r9a, Ppp1r9b, Ppp2cb, Ppp2r1a, Ppp2r1b, Ppp2r2a, Ppp2r2d, Ppp2r3a, Ppp2r3d, Ppp2r5a, Ppp2r5b, Ppp2r5d, Ppp3ca, Ppp3cb, Ppp3cc, Ppp3r1,
Ppp4r1, Ppp4r2, Ppp4r3b, Ppp4r4, Ppp5c, Ppp6c, Ppp6r2, Ppp6r3, Pprc1, Ppt1, Pptc7, Ppwd1, Pqbp1, Pradc1, Praf2, Pramel1, Pramel51, Prc1, Prcp, Prdm1, Prdm10, Prdm11, Prdm13, Prdm15, Prdm4,
Prdm5, Prdm6, Prdm9, Prdx1, Prdx2, Prdx3, Prdx4, Prdx6, Preb, Prelid1, Prelid2, Prelid3a, Prelp, Prep, Prepl, Prex1, Prg3, Prickle1, Prickle3, Prim2, Primpol, Prkaa1, Prkab1, Prkab2, Prkacb,
Prkag1, Prkag2, Prkag3, Prkar1a, Prkar1b, Prkar2a, Prkar2b, Prkcb, Prkcd, Prkce, Prkcg, Prkci, Prkcq, Prkcsh, Prkd3, Prkdc, Prkg1, Prkg2, Prkn, Prkra, Prkx, Prl3c1, Prlh, Prmt3, Prmt5,
Prmt7, Prmt9, Prn, Prnp, Prob1, Procr, Prokr2, Prom1, Prom2, Prorp, Prorsd1, Pros1, Proser1, Proser2, Prox1, Prpf18, Prpf19, Prpf3, Prpf31, Prpf38a, Prpf38b, Prpf39, Prpf4, Prpf40a, Prpf40b,
Prpf6, Prpf8, Prps1l3, Prpsap1, Prpsap2, Prr11, Prr12, Prr14, Prr14l, Prr16, Prr18, Prr19, Prr23a1, Prr23a2, Prr29, Prr5, Prrc2a, Prrc2b, Prrc2c, Prrg2, Prrg4, Prrt1, Prrt3, Prss16, Prss32,
Prss33, Prss35, Prss36, Prss48, Prss51, Prune2, Prxl2a, Psat1, Psd3, Psd4, Psen1, Psen2, Psip1, Pskh1, Psma1, Psma2, Psma4, Psma6, Psma7, Psma8, Psmb1, Psmb2, Psmb3, Psmb4, Psmb5,
Psmb6, Psmb7, Psmc1, Psmc2, Psmc3, Psmc3ip, Psmc4, Psmc5, Psmd1, Psmd10, Psmd11, Psmd12, Psmd13, Psmd14, Psmd2, Psmd3, Psmd4, Psmd5, Psmd6, Psmd7, Psmd8, Psmd9, Psme1, Psme3, Psme3ip1,
Psme4, Psmf1, Psmg1, Psmg2, Psmg3, Pspc1, Psph, Psrc1, Pstk, Pstpip1, Pstpip2, Ptbp2, Ptbp3, Ptcd1, Ptcd2, Ptcd3, Ptch1, Ptch2, Ptdss2, Pten, Pter, Ptf1a, Ptgdr2, Ptger4, Ptges3,
Ptges3l, Ptgfr, Ptgfrn, Ptgis, Ptgr2, Ptgr3, Ptgs1, Ptgs2, Pth1r, Ptk7, Ptn, Ptov1, Ptp4a1, Ptp4a2, Ptpa, Ptpdc1, Ptpn1, Ptpn11, Ptpn12, Ptpn13, Ptpn14, Ptpn18, Ptpn2, Ptpn21, Ptpn23,
Ptpn3, Ptpn4, Ptpn5, Ptpn9, Ptpra, Ptprd, Ptprj, Ptprk, Ptprm, Ptpro, Ptprr, Ptpru, Ptrh2, Ptrhd1, Pts, Pttg1, Pttg1ip, Pttg1ip2, Puf60, Pum1, Pum2, Pum3, Pura, Purb, Pus1,
Pus10, Pus3, Pus7, Pus7l, Pusl1, Pvalb, Pvr, Pwp1, Pwp2, Pwwp2a, Pwwp2b, Pwwp3a, Pwwp3b, Pxk, Pxmp2, Pxmp4, Pxn, Pxylp1, Pygo2, Pym1, Pyroxd1, Qars1, Qki, Qpctl, Qrich1,
Qrsl1, Qser1, Qsox1, Qsox2, Qtman, Qtrt2, R3hcc1, R3hcc1l, R3hdm1, R3hdm2, Rab10, Rab11a, Rab11b, Rab11fip1, Rab11fip2, Rab11fip3, Rab11fip4, Rab12, Rab13, Rab14, Rab15, Rab18, Rab19, Rab1b, Rab21
